# Klf5

Organism: Rattus norvegicus
Source: miEAA, miRTarBase mature

microRNAs (2):
rno-miR-145-5p, rno-miR-31a-5p
